Disease: skin benign neoplasm
Species: Homo sapiens
Database: Rat Genome Database disease ontology annotations
Description: A benign proliferation in the skin.
Identifier: DOID:3165
Synonyms: benign neoplasm of skin; benign tumor of skin
Parent terms: is a integumentary system benign neoplasm; is a Skin Neoplasms
Child terms with annotated genes: eyelid benign neoplasm (2); granular cell tumor (1); epidermal appendage tumor (1); dermis tumor (1); sweat gland benign neoplasm (84); skin hemangioma (4); hair follicle neoplasm (11); sebaceous gland neoplasm (5); seborrheic keratosis (3); Benign Skin Neoplasms, Epithelial (41)
Evidence codes: IAGP association of genotype and phenotype

Genes annotated directly (1):
- HRAS (HRas proto-oncogene, GTPase): IAGP PMID:22683711

Further genes annotated to more specific terms (150):
- CCDC28A (coiled-coil domain containing 28A)
- TRPM4 (transient receptor potential cation channel subfamily M member 4)
- KLRK1 (killer cell lectin like receptor K1)
- TBX3 (T-box transcription factor 3)
- TDP1 (tyrosyl-DNA phosphodiesterase 1)
- CDCA2 (cell division cycle associated 2)
- QTMAN (queuosine-tRNA mannosyltransferase)
- SMC1B (structural maintenance of chromosomes 1B)
- LRRFIP1 (LRR binding FLII interacting protein 1)
- ILDR1 (immunoglobulin like domain containing receptor 1)
- TMC8 (transmembrane channel like 8)
- CLU (clusterin)
- PTPN11 (protein tyrosine phosphatase non-receptor type 11)
- TLR2 (toll like receptor 2)
- RHOH (ras homolog family member H)
- NRG1 (neuregulin 1)
- LARP4B (La ribonucleoprotein 4B)
- TLR9 (toll like receptor 9)
- FGFR3 (fibroblast growth factor receptor 3)
- PLAGL1 (PLAG1 like zinc finger 1)
- TLR8 (toll like receptor 8)
- LINGO3 (leucine rich repeat and Ig domain containing 3)
- SYT7 (synaptotagmin 7)
- TEX15 (testis expressed 15, meiosis and synapsis associated)
- CD8A (CD8 subunit alpha)
- MIR21 (microRNA 21)
- OVOL2 (ovo like zinc finger 2)
- EHBP1 (EH domain binding protein 1)
- CDCP1 (CUB domain containing protein 1)
- ARIH2 (ariadne RBR E3 ubiquitin protein ligase 2)
- TLR3 (toll like receptor 3)
- DCHS1 (dachsous cadherin-related 1)
- ARHGEF40 (Rho guanine nucleotide exchange factor 40)
- RBM12B (RNA binding motif protein 12B)
- IL6 (interleukin 6)
- TNFRSF18 (TNF receptor superfamily member 18)
- SACS (sacsin molecular chaperone)
- IL7 (interleukin 7)
- MSH2 (mutS homolog 2)
- ANXA1 (annexin A1)
- MAN2B1 (mannosidase alpha class 2B member 1)
- IGF2R (insulin like growth factor 2 receptor)
- BIRC2 (baculoviral IAP repeat containing 2)
- COL4A2 (collagen type IV alpha 2 chain)
- MMP26 (matrix metallopeptidase 26)
- NAGA (alpha-N-acetylgalactosaminidase)
- GABRB3 (gamma-aminobutyric acid type A receptor subunit beta3)
- MRE11 (MRE11 double strand break repair nuclease)
- IL12B (interleukin 12B)
- MUTYH (mutY DNA glycosylase)
- BIRC3 (baculoviral IAP repeat containing 3)
- EPPK1 (epiplakin 1)
- CCL20 (C-C motif chemokine ligand 20)
- TLR7 (toll like receptor 7)
- MLH1 (mutL homolog 1)
- CIB1 (calcium and integrin binding 1)
- IL21 (interleukin 21)
- SLC7A2 (solute carrier family 7 member 2)
- BAP1 (BRCA1 associated deubiquitinase 1)
- POLE (DNA polymerase epsilon, catalytic subunit)
- HIVEP1 (HIVEP zinc finger 1)
- VAC14 (VAC14 component of PIKFYVE complex)
- DAPK1 (death associated protein kinase 1)
- GRIN3A (glutamate ionotropic receptor NMDA type subunit 3A)
- PTPN6 (protein tyrosine phosphatase non-receptor type 6)
- STIL (STIL centriolar assembly protein)
- LRP10 (LDL receptor related protein 10)
- WNT10A (Wnt family member 10A)
- LEF1 (lymphoid enhancer binding factor 1)
- FRAS1 (Fraser extracellular matrix complex subunit 1)
- MFHAS1 (multifunctional ROCO family signaling regulator 1)
- MLXIPL (MLX interacting protein like)
- TGFBR1 (transforming growth factor beta receptor 1)
- CTNNB1 (catenin beta 1)
- LENG9 (leukocyte receptor cluster member 9)
- CDKN1A (cyclin dependent kinase inhibitor 1A)
- IL4 (interleukin 4)
- CORO2A (coronin 2A)
- ZDBF2 (zinc finger DBF-type containing 2)
- CLSPN (claspin)
- AMPD3 (adenosine monophosphate deaminase 3)
- TLR4 (toll like receptor 4)
- ZNF668 (zinc finger protein 668)
- MAPK8 (mitogen-activated protein kinase 8)
- TMEM207 (transmembrane protein 207)
- LATS1 (large tumor suppressor kinase 1)
- IL2 (interleukin 2)
- PARS2 (prolyl-tRNA synthetase 2, mitochondrial)
- VIPR2 (vasoactive intestinal peptide receptor 2)
- PACSIN2 (protein kinase C and casein kinase substrate in neurons 2)
- COL6A3 (collagen type VI alpha 3 chain)
- CTNNA1 (catenin alpha 1)
- SPEN (spen family transcriptional repressor)
- FH (fumarate hydratase)
- TENM3 (teneurin transmembrane protein 3)
- OVOL1 (ovo like transcriptional repressor 1)
- TRPV4 (transient receptor potential cation channel subfamily V member 4)
- FAM168B (family with sequence similarity 168 member B)
- RECQL5 (RecQ like helicase 5)
- SCNN1G (sodium channel epithelial 1 subunit gamma)
- PIK3CA (phosphatidylinositol-4,5-bisphosphate 3-kinase catalytic subunit alpha)
- TSKS (testis specific serine kinase substrate)
- KCNJ10 (potassium inwardly rectifying channel subfamily J member 10)
- CREBBP (CREB binding lysine acetyltransferase)
- RPL36 (ribosomal protein L36)
- TANGO6 (transport and golgi organization 6 homolog)
- CXCR4 (C-X-C motif chemokine receptor 4)
- DYRK1B (dual specificity tyrosine phosphorylation regulated kinase 1B)
- NUMA1 (nuclear mitotic apparatus protein 1)
- SPECC1 (sperm antigen with calponin homology and coiled-coil domains 1)
- TMCC3 (transmembrane and coiled-coil domain family 3)
- MRRF (mitochondrial ribosome recycling factor)
- OXA1L (OXA1L mitochondrial inner membrane insertase)
- NAPSA (napsin A aspartic peptidase)
- EPHB6 (EPH receptor B6)
- PTPN21 (protein tyrosine phosphatase non-receptor type 21)
- BRD7 (bromodomain containing 7)
- TMEM121 (transmembrane protein 121)
- CTLA4 (cytotoxic T-lymphocyte associated protein 4)
- ITGAL (integrin subunit alpha L)
- TMC6 (transmembrane channel like 6)
- HAS1 (hyaluronan synthase 1)
- SERPINF1 (serpin family F member 1)
- FHIT (fragile histidine triad diadenosine triphosphatase)
- PDCD1 (programmed cell death 1)
- MYD88 (MYD88 innate immune signal transduction adaptor)
- TLN2 (talin 2)
- TGFB1 (transforming growth factor beta 1)
- FGF10 (fibroblast growth factor 10)
- IFNA6 (interferon alpha 6)
- IL10 (interleukin 10)
- NCR1 (natural cytotoxicity triggering receptor 1)
- SLC27A5 (solute carrier family 27 member 5)
- GLA (galactosidase alpha)
- NR3C2 (nuclear receptor subfamily 3 group C member 2)
- RABEP2 (rabaptin, RAB GTPase binding effector protein 2)
- TNF (tumor necrosis factor)
- ARHGEF2 (Rho/Rac guanine nucleotide exchange factor 2)
- CNOT12 (CCR4-NOT transcription complex subunit 12)
- FOXP3 (forkhead box P3)
- INTS3 (integrator complex subunit 3)
- CLIC6 (CLIC family member 6)
- PTGFR (prostaglandin F receptor)
- IGSF3 (immunoglobulin superfamily member 3)
- ASMTL (acetylserotonin O-methyltransferase like)
- RAB5C (RAB5C, member RAS oncogene family)
- YLPM1 (YLP motif containing 1)
- HRH2 (histamine receptor H2)
- LOC126806659
- ELOVL5 (ELOVL fatty acid elongase 5)
